# Unsaturated Fatty Acid Metabolic Process (GO:0033559)

Organism: Homo sapiens
Source: Enrichr library GO Biological Process 2026
Set type: genes annotated to a Gene Ontology biological process
Resource: http://www.geneontology.org/

Genes (54):
- PNPLA8 (patatin like domain 8, phospholipase A2)
- PLA2G4C (phospholipase A2 group IVC)
- AWAT1 (acyl-CoA wax alcohol acyltransferase 1)
- GSTP1 (glutathione S-transferase pi 1)
- FAAH2 (fatty acid amide hydrolase 2)
- ALOX5 (arachidonate 5-lipoxygenase)
- CYP2J2 (cytochrome P450 family 2 subfamily J member 2)
- DEGS1 (delta 4-desaturase, sphingolipid 1)
- ALOXE3 (arachidonate epidermal lipoxygenase 3)
- CYP4F8 (cytochrome P450 family 4 subfamily F member 8)
- SCD (stearoyl-CoA desaturase)
- ABHD12 (abhydrolase domain containing 12, lysophospholipase)
- ALOX12B (arachidonate 12-lipoxygenase, 12R type)
- MGLL (monoglyceride lipase)
- GPX4 (glutathione peroxidase 4)
- SCD5 (stearoyl-CoA desaturase 5)
- GPX1 (glutathione peroxidase 1)
- FADS3 (fatty acid desaturase 3)
- CYP4Z1 (cytochrome P450 family 4 subfamily Z member 1)
- ACOT8 (acyl-CoA thioesterase 8)
- DAGLB (diacylglycerol lipase beta)
- EPHX1 (epoxide hydrolase 1)
- FADS1 (fatty acid desaturase 1)
- ABHD6 (abhydrolase domain containing 6, acylglycerol lipase)
- DECR2 (2,4-dienoyl-CoA reductase 2)
- CYP4A11 (cytochrome P450 family 4 subfamily A member 11)
- SCP2 (sterol carrier protein 2)
- ELOVL3 (ELOVL fatty acid elongase 3)
- CYP2D6 (cytochrome P450 family 2 subfamily D member 6 (gene/pseudogene))
- ALOX12 (arachidonate 12-lipoxygenase, 12S type)
- MGST3 (microsomal glutathione S-transferase 3)
- CYP4F12 (cytochrome P450 family 4 subfamily F member 12)
- ELOVL5 (ELOVL fatty acid elongase 5)
- CYP4F11 (cytochrome P450 family 4 subfamily F member 11)
- PLA2G4B (phospholipase A2 group IVB)
- ELOVL2 (ELOVL fatty acid elongase 2)
- FADS2 (fatty acid desaturase 2)
- ELOVL1 (ELOVL fatty acid elongase 1)
- PTGR1 (prostaglandin reductase 1)
- CYP4A22 (cytochrome P450 family 4 subfamily A member 22)
- CYP4F3 (cytochrome P450 family 4 subfamily F member 3)
- FAAH (fatty acid amide hydrolase)
- GSTM2 (glutathione S-transferase mu 2)
- CYP2D7 (cytochrome P450 family 2 subfamily D member 7 (gene/pseudogene))
- ACAA1 (acetyl-CoA acyltransferase 1)
- PLA2G4A (phospholipase A2 group IVA)
- CYP4F2 (cytochrome P450 family 4 subfamily F member 2)
- ALOX15 (arachidonate 15-lipoxygenase)
- PLA2G10 (phospholipase A2 group X)
- DAGLA (diacylglycerol lipase alpha)
- GSTA1 (glutathione S-transferase alpha 1)
- ABCD1 (ATP binding cassette subfamily D member 1)
- ALOX15B (arachidonate 15-lipoxygenase type B)
- CYP1B1 (cytochrome P450 family 1 subfamily B member 1)
